# COLONIC MUCOSA

Organism: Homo sapiens
Source: Enrichr library TISSUES Curated 2025
Set type: genes or proteins expressed in a tissue or cell type
Resource: https://tissues.jensenlab.org/Search

Genes (53):
KRT24, ST13, ELP6, MUC3B, P4HTM, TADA3, TRMU, MICAL1, CCHCR1, AHCYL2, DOCK10, SLC38A12, IL17RE, PRDM10, TASP1, CEACAM7, PAQR5, BTNL3, MFSD11, PYY, MS4A12, TENT5C, ODAPH, ANKRD49, PIGG,
HDAC11, WDR55, FBXL12, GPATCH4, MUC4, RHOF, MUC12, PGPEP1, TRMO, DEF8, PRRC2C, SACK1E, PYCARD, MEPCE, TMEM214, GDPD2, LRRFIP2, ZNF3, PPP1R14D, CES3, STAP2, CERS6, ARHGEF38, ASAP3, RNF186,
PRR5, TMEM134, TOR4A
